HSF5 (heat shock transcription factor 5)
Homo sapiens, ChEA3 tissue library, urinary

Content: genes co-expressed with the factor in samples of this tissue

Co-expressed genes (300):
SALL4P2, NOL8P1, OR4G3P, TOPORSLP, OPN1MW3, TCP11X2, PABPC1P8, OR4F8P, RBM22P6, MGAT4D, SAGE2P, RP11-153I24.5, ZNF705G, MAGEB4, UBTFL2, RP11-310K10.1, RBMXL3, FOXR2, RP1-272E8.2, RP11-1081L13.3, RP5-998G20.1, ZNF355P, CBLL2, OR5D17P, GOLGA8G,
DDX53, OR4G1P, XKR9, GLUD1P9, HERC2P5, MYT1L, RP11-56P9.10, TECTB, CENPUP1, PPP1R26P2, DCAF8L1, HERC2P8, AC152010.1, HCN1, PCDH11Y, HSFY1P1, RP11-313I2.7, RP11-153M7.3, TRIM64B, OR5M1, VWC2, MGAT4C, RP11-497J7.4, RP11-566K19.12, ADAM3A,
DNAH8, ITIH6, OR8H1, PHKBP1, RP3-428A13.1, ADAM30, CFAP54, RP11-189G24.2, RPSAP59, LDHBP1, RP11-1325J9.1, PACRGL, OR8V1P, LUZP4, ACTL11P, TRIM51EP, DNAH9, RP11-208P4.1, LL0XNC01-177E8.2, OR6C74, METTL15P3, ANKRD66, FCRL4, SPO11, SCN10A,
MORC4, GYG2P1, OR4R3P, OR4A14P, ELL2P4, AE000660.4, GRAMD4P3, SLCO1C1, C4orf36, SLC6A5, CNGA2, ARHGAP22, TMEM196, GSG1, ADAM24P, OR6C76, RP11-59E19.3, OTOG, IL23R, OR7E94P, SPC25, CYSLTR1, OR5D2P, TPD52L3, OR5T2,
KRT8P27, AP000641.1, RP1-232L22__A.1, PSG7, RP11-81M19.1, OR5M7P, LDHAL6CP, RP11-336F14.1, TYR, RP11-560A7.1, USP17L6P, OR6C71P, RPP40P1, TBC1D8B, GRIN2B, EYS, ACBD7, RP11-107P7.6, RP6-22P16.1, KIF2B, FFAR1, ASMT, GLIPR1L2, MIPEPP2, FAM9B,
SSBP2, AC130464.1, PHEX, TIFAB, SLCO1A2, MROH2B, GABRG3, OR4C7P, RP11-204E4.4, TOGARAM2, SPATA31D5P, ACTR3BP2, NXF4, SHCBP1L, PIRT, OR4C11, SPATA31D1, MEFV, USP17L14P, GOLGA6A, KCNU1, GHC-1077H7.2, SUPT20HL1, MMP27, U82695.5,
PSG11, RP11-659P15.2, COL28A1, RGS8, RP11-75A9.1, SPATA31B1P, AC092646.1, LCN8, OR5D13, ZKSCAN3, SPATA31F1, RP1-274L7.4, TRIM51HP, TCTN1, PARP15, SAGE4P, LGI1, WTAPP1, OR4C45, RP11-624J6.2, GRAMD4P7, PCDHA4, OR4F17, LRTM2, ST18,
CNGA3, CEACAM22P, SEC14L3, HTN1, RP3-358H7.1, AGBL1, PGM5P2, FTO, FSHB, PRLHR, SLC1A2, TRPM1, TOPAZ1, EIF2AP4, OR4A44P, DPY19L2P2, RP11-313I2.5, ZNF665, NPFFR1, NLRP2B, HORMAD2, OR6C69P, SLC4A8, HTR4, LL0XNC01-16G2.1,
RP5-1000K24.2, SPINK9, HNRNPA1P40, RP11-529A4.4, NLRP8, OR4C13, RP11-744K17.8, PRAMEF30P, RP11-471G13.5, OR5AK3P, CCL5, ASB3, SAGE3P, KLRD1, ZNF962P, SP7, OR4C2P, CH17-223I5.1, GU182351.11, MAS1, FAM47C, KCNT1, KCNE4, TMEM212, ANKRD30B,
RASGRP4, CTC-441N14.4, TRIM53BP, OR4A40P, LAIR1, OR52S1P, RP11-583F24.6, RP11-321E2.2, AC008132.13, OR10R1P, SLC9A3P3, VWCE, MAGEB18, OR4A17P, OPHN1, RP11-497J7.1, CXorf58, GABRA1, BEST1, MTND1P31, RP11-707M1.9, GPR26, GNRHR2, RARRES2P3, CTC-344H19.6,
CTC-539A10.7, RP11-111A24.2, LRRC74B, VN1R7P, RP11-680E19.2, HELB, ABCC9, FRG2B, OR4A46P, GUCY2GP, STARD8, SLC9A4, CHRNB4, XKR4, DCDC1, MMP20, BLOC1S6, RP11-74M13.4, HTN3, CTD-2355J17.2, PRR19, FAM186A, RBPJP5, SPMIP7, RP11-10O17.1,
NOS2P3, FAM74A4, OR8D4, CCDC73, RP11-15G8.1, CRYBB2P1, RP11-113D6.3, RPL29P25, PAPOLB, LRIT2, MAP1LC3C, OR4F13P, WDR87, NLRP5, LPIN1, ZNF157, MED9, REXO1L1P, OR51A6P, CTD-2272G21.3, GDPD4, SV2C, DIRAS2, SLC9A7P1, OR8L1P
